Organism: Danio rerio
Source: ZFIN single-gene phenotypes, by affected structure or process
Aspect: biological process

Genes whose perturbation gives this phenotype (2):
- neurog1 (neurogenin 1): (decreased process quality) neurog1<hi1059Tg/hi1059Tg>; w61Tg/w61Tg ZDB-PUB-160423-3
- nsfa (N-ethylmaleimide-sensitive factor a): (decreased occurrence) nsfa<st53/st53> ZDB-PUB-111122-3

Phenotype: afferent axon development in posterior lateral line nerve
The process whose specific outcome is the progression of an afferent axon in the posterior lateral line nerve over time from its formation to the mature structure. This process includes axonogenesis and pathfinding of the afferent axons in the posterior lateral line nerve.
Identifier: GO:0048933
Parent terms: is a afferent axon development in lateral line nerve; part of posterior lateral line nerve development
